microRNA: hsa-miR-648
Species: Homo sapiens
Database: DIANA-TarBase v9

Targets supported by Luciferase Reporter Assay (1):
- MGMT (O-6-methylguanine-DNA methyltransferase)
